Organism: Homo sapiens
Source: Harmonizome dataset GO Biological Process Annotations
Set type: biological process
Association: gene-biological process associations from curated gene annotations
Measurement: association by literature curation

Genes (8):
BTN3A1, BTN3A2, F2RL1, GATA3, LILRB1, RNF19B, TRIM27, VTCN1

Set: interferon-gamma secretion
The regulated release of interferon-gamma from a cell. (Gene Ontology, GO_0072643)
Link: http://amigo.geneontology.org/amigo/term/GO:0072643
